Organism: Homo sapiens
Source: Enrichr library Rare Diseases AutoRIF ARCHS4 Predictions
Set type: genes associated with a disease
Resource: https://amp.pharm.mssm.edu/geneshot/

Genes (200):
EPHX1, PAH, ARG1, PCK2, PHRF1, CHPF2, GAA, GANAB, NCOR2, OGFR, RAD23B, SZRD1, TAOK2, GLUD1, PLXNB2, TMBIM1, LRP5, EIF3B, IL13RA1, LAMP1, MGAT4B, ANO6, NDST1, SDF4, FLNB,
FTCD, TRIP12, SERPIND1, SURF4, PNPLA6, LRRC59, IGF2R, BLTP2, CLUH, PLXND1, U2AF2, CHMP4B, HIRA, ALB, KHNYN, ADIPOR2, SENP3, ORM1, AKT1S1, ASL, SMG5, CFB, HNRNPL, RTEL1, RAB5C,
MGAT1, CLPTM1, C4A, PIEZO1, PRPF8, WDR1, C1RL, H6PD, PLCB3, TGOLN2, NACC1, ITIH1, SLC26A1, DHX37, FOSL2, ZDHHC5, NUCB1, MBL2, SLC39A14, WDR81, ERGIC1, PPP6R1, CALR, TM9SF4, TJP2,
NOP9, MOGS, HDLBP, ADAM15, PCNX3, PTBP1, HTT, SLC39A7, PDIA4, ZC3H7B, ANAPC2, KDM5C, ATRN, MINK1, PC, HPN, MAP3K11, NOMO2, TBC1D9B, SUPT6H, RAB35, TLN1, ASGR2, ACADVL, SRCAP,
SBNO2, MST1, APOC4-APOC2, PRKCSH, NAGLU, EIF4G1, MAT1A, TRIM25, ARHGEF11, SEPTIN9, ATXN2L, GATAD2A, SEC16B, GRINA, NID1, PCYT2, F7, MYO1C, GJB1, PXDC1, SNX33, SLC12A4, CYFIP1, ESRRA, APOH,
CMTR1, REXO1, PICALM, TMEM63B, INF2, F11, TNIP1, SERPINA1, ITIH3, RPTOR, LASP1, SLC38A10, ACTN4, UBR4, ERF, UPF1, COL18A1, SEC61A1, ACIN1, MST1P2, INTS1, FLII, TM9SF3, NECTIN2, CERS2,
GRAMD4, APH1A, SLC38A3, FAM120A, AMBP, KIAA2013, DNM2, PROC, HNRNPUL1, GTF3C1, AP3D1, NFE2L1, APOA5, MAPKAPK2, HUWE1, RXRA, RRBP1, ALDH4A1, ISY1-RAB43, ABCC1, PACSIN2, MLEC, TRRAP, C2, NOMO1,
PRRC2A, AGT, SEC16A, CPB2, TBC1D2B, MYH9, ABCD1, PLEKHM2, ORM2, C8B, TRAPPC10, AKT1, C3, CNOT1, SERPINF2, GCN1, SNTB1, PRODH2, SLC4A2, C8A, FGL1, CDC42BPB, P4HB, FURIN, BAG6

Gene list: Hemangioma thrombocytopenia syndrome
